Organism: Xenopus tropicalis
Source: Alliance of Genome Resources disease annotations
Evidence codes: IEA electronic annotation

Associated genes (1):
- odad4 (outer dynein arm docking complex subunit 4): implicated via orthology, IEA based on ODAD4 (Hsa), Odad4 (Mmu)

Disease: primary ciliary dyskinesia 35
A primary ciliary dyskinesia that is characterized by autosomal recessive inheritance with absent outer dynein arms, immotile cilia, variable occurence of laterality defects and recurrent upper and lower respiratory infections and has material basis in homozygous mutation in the TTC25 gene on chromosome 17q21.
Identifier: DOID:0110620
Synonyms: CILD35; ODAD4-RELATED CONDITION; primary ciliary dyskinesia 35 with or without situs inversus
Parent terms: is a primary ciliary dyskinesia
